Organism: Caenorhabditis elegans
Source: WormEnrichr library Coexpression Predicted GO Cellular Component 2018
Set type: genes predicted for the term from their co-expression with genes already linked to it

Genes (98):
- baf-1 (Barrier-to-autointegration factor 1)
- rpb-11 (putative DNA-directed RNA polymerase II subunit RPB11)
- snr-3 (Sm domain-containing protein;putative small nuclear ribonucleoprotein Sm D1)
- phip-1 (Sex-regulated protein janus-B)
- hrpa-1 (Heterogeneous nuclear ribonucleoprotein A1)
- rfc-3 (Replication factor C subunit 3)
- snr-6 (putative small nuclear ribonucleoprotein E)
- top-1 (DNA topoisomerase 1)
- bub-3 (Mitotic checkpoint protein bub-3)
- snr-2 (putative small nuclear ribonucleoprotein-associated protein B)
- cyn-12 (Peptidyl-prolyl cis-trans isomerase)
- knl-3 (Kinetochore NuLl)
- snr-1 (Small nuclear ribonucleoprotein Sm D3)
- his-72 (Histone H3.3 type 2)
- kbp-4 (KNL (kinetochore null) Binding Protein)
- spcs-2 (Signal peptidase complex subunit 2)
- blos-1 (Biogenesis of lysosome-related organelles complex 1 subunit 1)
- brc-1 (Breast cancer type 1 susceptibility protein homolog;RING-type E3 ubiquitin transferase BRCA1)
- set-1 (Histone-lysine N-methyltransferase set-1;SET domain-containing protein)
- taf-10 (Transcription initiation factor TFIID subunit 10)
- hpl-2 (Chromobox protein homolog hpl-2)
- eelo-1 (Early ELOngation arrest)
- blos-4 (Biogenesis of lysosome-related organelles complex 1 subunit 4)
- snfc-5 (SWI/SNF Subunit INI1 DNA binding domain-containing protein)
- htz-1 (Histone H2A.V)
- T19H12.2 (Acidic leucine-rich nuclear phosphoprotein 32-related protein 2)
- sftb-6 (Splicing factor 3B subunit 6-like protein)
- rsp-4 (putative splicing factor, arginine/serine-rich 4)
- W09G3.8 (Immediate early response 3-interacting protein 1)
- rbm-22 (Pre-mRNA-splicing factor RBM22)
- lin-54 (CRC domain-containing protein;Protein lin-54)
- hsb-1 (Heat shock factor-binding protein 1)
- kbp-3 (Kinetochore-binding protein 3)
- csc-1 (Chromosome segregation and cytokinesis defective protein 1)
- kbp-2 (Mediator of RNA polymerase II transcription subunit 21)
- glb-26 (Globin-like protein 26)
- pqbp-1.1 (WW domain-containing protein)
- fndc-1 (FUN14 domain-containing protein fndc-1)
- dpy-30 (Dosage compensation protein dpy-30)
- rpb-7 (DNA-directed RNA polymerase II subunit RPB7)
- rpb-12 (DNA-directed RNA polymerases I, II, and III subunit RPABC4)
- hel-1 (Spliceosome RNA helicase DDX39B homolog)
- rnp-7 (U1 small nuclear ribonucleoprotein 70 kDa)
- cir-1 (CBF1-interacting co-repressor CIR N-terminal domain-containing protein)
- rpb-6 (putative DNA-directed RNA polymerases I, II, and III subunit RPABC2)
- mog-2 (putative U2 small nuclear ribonucleoprotein A')
- snr-4 (putative small nuclear ribonucleoprotein Sm D2)
- mdf-2 (HORMA domain-containing protein;Mitotic spindle assembly checkpoint protein MAD2A)
- rpb-10 (DNA-directed RNA polymerases I, II, and III subunit RPABC5)
- rpb-8 (putative DNA-directed RNA polymerases I, II, and III subunit RPABC3)
- chaf-1 (Chromatin assembly factor 1 subunit A dimerization domain-containing protein)
- lido-9 (Alcohol dehydrogenase transcription factor myb/sant-like protein)
- cks-1 (Cyclin-dependent kinases regulatory subunit)
- tass-1 (Protein FAM32A)
- ran-1 (GTP-binding nuclear protein ran-1)
- rsp-6 (putative splicing factor, arginine/serine-rich 6)
- T01C3.2 (Transcription and mRNA export factor ENY2)
- apc-11 (Anaphase-promoting complex subunit 11)
- mis-12 (uncharacterized protein)
- pmlr-1 (FHA domain-containing protein)
- elof-1 (Transcription elongation factor 1 homolog)
- orc-2 (Origin recognition complex subunit 2)
- ung-1 (Uracil-DNA glycosylase)
- repo-1 (Splicing factor 3A subunit 2)
- eme-1 (Crossover junction endonuclease MUS81;ERCC4 domain-containing protein)
- dss-1 (putative 26S proteasome complex subunit dss-1)
- rnp-3 (RRM domain-containing protein)
- cyb-1 (G2/mitotic-specific cyclin-B1)
- snr-5 (putative small nuclear ribonucleoprotein F)
- T07F10.3 (RRM domain-containing protein)
- lsm-1 (U6 snRNA-associated Sm-like protein LSm1)
- mrg-1 (Mortality factor related protein 1)
- dscc-1 (Sister chromatid cohesion protein DCC1)
- ska-1 (SKA complex subunit 1)
- mog-3 (Pre-mRNA-splicing factor CWC25 homolog)
- arv-1 (Protein ARV)
- rsp-2 (putative splicing factor, arginine/serine-rich 2)
- pola-1 (DNA polymerase)
- lsm-4 (putative U6 snRNA-associated Sm-like protein LSm4)
- mdt-18 (Mediator of RNA polymerase II transcription subunit 18)
- cyn-11 (Peptidyl-prolyl cis-trans isomerase 11)
- lin-37 (uncharacterized protein)
- smo-1 (Small ubiquitin-related modifier)
- snu-13 (Small nuclear ribonucleoprotein associated homolog 13)
- rnp-2 (RRM domain-containing protein)
- crn-1 (Flap endonuclease 1)
- tipn-1 (Protein TIPIN homolog)
- bir-1 (Chromosomal passenger complex protein bir-1)
- dlc-1 (Dynein light chain 1, cytoplasmic)
- rbx-1 (RING-box protein 1)
- snrp-3 (U1 small nuclear ribonucleoprotein C)
- elb-1 (Ubiquitin-like domain-containing protein)
- cdl-1 (Histone RNA hairpin-binding protein)
- cpf-2 (RRM domain-containing protein)
- dib-1 (Thioredoxin-like protein)
- dnj-23 (J domain-containing protein)
- Y48A6B.3 (Putative H/ACA ribonucleoprotein complex subunit 2-like protein)
- bud-31 (Protein BUD31 homolog)

Gene set: U4/U6 x U5 tri-snRNP complex (GO:0046540)
